endolysosome membrane
Homo sapiens, Gene Ontology annotations

The lipid bilayer surrounding an endolysosome. An endolysosome is a transient hybrid organelle formed by fusion of a late endosome with a lysosome.

Identifier: GO:0036020
Synonyms: endolysosomal membrane
Parent terms: is a lysosomal membrane; is a endosome membrane; part of endolysosome
Aspect: cellular component
Evidence codes: IDA direct assay; IEA electronic annotation; TAS traceable author statement

Genes annotated directly (7):
- ABCB6 (ATP binding cassette subfamily B member 6 (LAN blood group)): located in, IDA PMID:25627919; IDA PMID:31053883; IEA
- TASL (TLR adaptor interacting with endolysosomal SLC15A4): located in, IDA PMID:32433612
- RNF167 (ring finger protein 167): is active in, IDA PMID:23129617
- TPCN2 (two pore segment channel 2): located in, IDA PMID:32167471
- ATG16L1 (autophagy related 16 like 1): is active in, IDA PMID:29317426
- SLC15A4 (solute carrier family 15 member 4): located in, IDA PMID:32433612; TAS
- STING1 (stimulator of interferon response cGAMP interactor 1): is active in, IDA PMID:40973797

Genes annotated directly: located in, TAS (8):
- AP2B1 (adaptor related protein complex 2 subunit beta 1)
- AP2M1 (adaptor related protein complex 2 subunit mu 1)
- AP2S1 (adaptor related protein complex 2 subunit sigma 1)
- CLTA (clathrin light chain A)
- CLTC (clathrin heavy chain)
- LDLR (low density lipoprotein receptor)
- PCSK9 (proprotein convertase subtilisin/kexin type 9)
- TLR3 (toll like receptor 3)

Genes annotated directly: located in, TAS; IEA (5):
- TLR8 (toll like receptor 8)
- AP2A1 (adaptor related protein complex 2 subunit alpha 1)
- AP2A2 (adaptor related protein complex 2 subunit alpha 2)
- TLR7 (toll like receptor 7)
- TLR9 (toll like receptor 9)
